Organism: Homo sapiens
Source: RegNetwork

Targets (2):
- IFT172 (intraflagellar transport 172)
- POU1F1 (POU class 1 homeobox 1)

Regulator: LHX4 (LIM homeobox 4)
